Human enterovirus 94 3D
Homo sapiens, Enrichr library Virus-Host PPI P-HIPSTer 2020

Set type: human proteins that interact, or are predicted to interact, with a virus or viral protein
Resource: http://phipster.org/

Genes (59):
- ACBD7 (acyl-CoA binding domain containing 7)
- ACTN1 (actinin alpha 1)
- ACTN4 (actinin alpha 4)
- ALB (albumin)
- APP (amyloid beta precursor protein)
- ATM (ATM serine/threonine kinase)
- ATP1B1 (ATPase Na+/K+ transporting subunit beta 1)
- BAG3 (BAG cochaperone 3)
- BRCA1 (BRCA1 DNA repair associated)
- CAND1 (cullin associated and neddylation dissociated 1)
- CD8A (CD8 subunit alpha)
- CDK2 (cyclin dependent kinase 2)
- CTNNB1 (catenin beta 1)
- CUL1 (cullin 1)
- CUL3 (cullin 3)
- CYC1 (cytochrome c1)
- EGFR (epidermal growth factor receptor)
- ELAVL1 (ELAV like RNA binding protein 1)
- ESR1 (estrogen receptor 1)
- EZR (ezrin)
- GRB2 (growth factor receptor bound protein 2)
- GSK3B (glycogen synthase kinase 3 beta)
- H2AC1 (H2A clustered histone 1)
- H2AC11 (H2A clustered histone 11)
- H2AC12 (H2A clustered histone 12)
- H2AC14 (H2A clustered histone 14)
- H2AC18 (H2A clustered histone 18)
- H2AC20 (H2A clustered histone 20)
- H2AC25 (H2A clustered histone 25)
- H2AC4 (H2A clustered histone 4)
- H2AC6 (H2A clustered histone 6)
- H2AC7 (H2A clustered histone 7)
- H2AJ (H2A.J histone)
- H2AX (H2A.X variant histone)
- H4C1 (H4 clustered histone 1)
- HBM (hemoglobin subunit mu)
- HSPA4 (heat shock protein family A (Hsp70) member 4)
- ING2 (inhibitor of growth family member 2)
- MSN (moesin)
- NPM1 (nucleophosmin 1)
- PLS3 (plastin 3)
- POU2F1 (POU class 2 homeobox 1)
- RAD23B (RAD23 nucleotide excision repair protein B)
- SFN (stratifin)
- SKP1 (S-phase kinase associated protein 1)
- SMARCA5 (SNF2 related chromatin remodeling ATPase 5)
- SQSTM1 (sequestosome 1)
- STAT3 (signal transducer and activator of transcription 3)
- SUMO2 (small ubiquitin like modifier 2)
- TAP2 (transporter 2, ATP binding cassette subfamily B member)
- TP53 (tumor protein p53)
- TRIB3 (tribbles pseudokinase 3)
- UBC (ubiquitin C)
- VCP (valosin containing protein)
- YWHAB (tyrosine 3-monooxygenase/tryptophan 5-monooxygenase activation protein beta)
- YWHAG (tyrosine 3-monooxygenase/tryptophan 5-monooxygenase activation protein gamma)
- YWHAH (tyrosine 3-monooxygenase/tryptophan 5-monooxygenase activation protein eta)
- YWHAQ (tyrosine 3-monooxygenase/tryptophan 5-monooxygenase activation protein theta)
- YWHAZ (tyrosine 3-monooxygenase/tryptophan 5-monooxygenase activation protein zeta)
